# GGGUUCC

Organism: Rattus norvegicus
Source: miEAA, miRBase Seed family mature

microRNAs (1):
- rno-miR-23a-5p
